GO term: inosine biosynthetic process
Species: Canis lupus familiaris
Database: Gene Ontology annotations
Description: The chemical reactions and pathways resulting in the formation of inosine, hypoxanthine riboside, a nucleoside found free but not in combination in nucleic acids except in the anticodons of some tRNAs.
Identifier: GO:0046103
Synonyms: inosine anabolism; inosine biosynthesis; inosine formation; inosine synthesis
Parent terms: is a inosine metabolic process; is a purine ribonucleoside biosynthetic process
Aspect: biological process
Evidence codes: IBA biological aspect of ancestor; IEA electronic annotation

Genes annotated directly (2):
- ADA (adenosine deaminase): involved in, IBA; IEA
- MAPDA (N6-Methyl-AMP deaminase): involved in, IBA; IEA
